Gene set: dnj-10
Organism: Caenorhabditis elegans
Source: WormEnrichr library PPI Hubs BioGRID 2018
Set type: interaction partners of the named gene

Genes (9):
- allo-1 (Allophagy receptor allo-1)
- dnj-10 (DnaJ homolog dnj-10)
- klp-7 (Kinesin-like protein)
- mig-15 (Serine/threonine-protein kinase mig-15)
- mpk-1 (Mitogen-activated protein kinase mpk-1)
- npp-10 (Nuclear pore complex protein Nup98)
- npp-7 (RanBP2-type domain-containing protein)
- npp-8 (Nucleoporin Nup133/Nup155-like C-terminal domain-containing protein;Nucleoporin Nup133/Nup155-like N-terminal domain-containing protein;Nucleoporin_N domain-containing protein)
- R07B7.2 (PUM-HD domain-containing protein)
